MP:0003704 abnormal hair follicle development
Mus musculus, Enrichr library MGI Mammalian Phenotype 2017

Set type: genes associated with a phenotype

Genes (36):
- Acer1 (alkaline ceramidase 1)
- Adam17 (a disintegrin and metallopeptidase domain 17)
- Ass1 (argininosuccinate synthetase 1)
- C8ORF44-SGK3
- Chuk (conserved helix-loop-helix ubiquitous kinase)
- Ctnnb1 (catenin beta 1)
- CTSV
- Cyp26b1 (cytochrome P450, family 26, subfamily b, polypeptide 1)
- Eda (ectodysplasin-A)
- Edar (ectodysplasin-A receptor)
- Edaradd (EDAR associated via death domain)
- Egfr (epidermal growth factor receptor)
- En1 (engrailed 1)
- Fgf20 (fibroblast growth factor 20)
- Fgfr2 (fibroblast growth factor receptor 2)
- Foxn1 (forkhead box N1)
- Gab1 (growth factor receptor bound protein 2-associated protein 1)
- Gsdma3 (gasdermin A3)
- Ift27 (intraflagellar transport 27)
- Igf1 (insulin-like growth factor 1)
- Ksr1 (kinase suppressor of ras 1)
- Lef1 (lymphoid enhancer binding factor 1)
- Lrp4 (low density lipoprotein receptor-related protein 4)
- Mir205 (microRNA 205)
- Nog (noggin)
- Ppard (peroxisome proliferator activator receptor delta)
- Pygo2 (pygopus 2)
- Scd1 (stearoyl-Coenzyme A desaturase 1)
- Shh (sonic hedgehog signaling molecule)
- St14 (suppression of tumorigenicity 14 (colon carcinoma))
- Tal1 (T cell acute lymphocytic leukemia 1)
- Tmem79 (transmembrane protein 79)
- TP63
- Traf6 (TNF receptor-associated factor 6)
- Trps1 (transcriptional repressor GATA binding 1)
- Vdr (vitamin D (1,25-dihydroxyvitamin D3) receptor)
